Organism: Homo sapiens
Source: Enrichr library CCLE Proteomics 2020
Set type: proteins with high abundance in a cell line or tissue by mass spectrometry
Resource: https://portals.broadinstitute.org/ccle

Genes (416):
A1CF ABCC2 ABCC6 ABCD3 ABCD4 ACIN1 ACOT2 ACOT4 ACSF2 ACSS3 ACY3 ADD1 ADD3 ADH1C ADH6 AFP AGMAT AGT AHSG AK4 AKAP1 AKAP8L AKR1B10 AKR1B15 AKR1C1
AKR1C2 AKR1C3 AKR1C4 AKR1D1 ALDH1A1 ALDH1A2 ALDH2 ALDH5A1 ALDH8A1 ALPK2 AMBP AMDHD1 AMT ANGEL2 ANK1 ANKS4B ANPEP APOA1 APOA2 APOB APOC3 APOE APOH ARGLU1 ARHGAP23
ARID3A ASB9 ASGR1 ASGR2 ASH1L ASPNAT ATP5MC2 ATP7B ATRX BAHD1 BCAT2 BCLAF1 BEND7 BICRA C2orf72 C3 C4A C5 CAT CBX8 CCAR1 CCDC97 CCNK CD36 CDH2
CDH4 CDK13 CDKN1C CDKN2B CEBPA CEBPG CENPE CERS4 CES1 CFAP58 CFB CLDN2 CLP1 CLRN3 CMC1 CNIH1 CNNM1 COA1 COA3 COQ5 COQ8A COX7A2 CP CPQ CPS1
CPSF1 CPSF2 CPSF3 CPSF6 CPVL CYP20A1 CYP24A1 CYP4F11 CYP4F12 DCAF12L1 DCAKD DDC DDX17 DHCR24 DHX35 DIDO1 DISP1 DMAP1 DMRTA2 DNMT3A DTNA EHHADH ELOVL2 EME1 EML4
ENTPD5 EPDR1 EPHX1 EPHX2 ERH ESRRB ETFA ETFB ETNK2 EXOSC4 F10 F7 FABP1 FADS1 FADS2 FCGRT FECH FGA FGB FGG FLVCR1 FMO5 FSIP2 GAA GALK1
GAS2 GAS2L1 GASK1B GC GCHFR GGCX GGT6 GIPC2 GJB1 GLDC GLUD1 GLYCTK GNPAT GPAM GPATCH1 GPC3 GPD1 GREB1L GSR GSTA2 GSTA5 GTF2I GUCY2C HDHD3 HIBADH
HMBOX1 HMGCS2 HNF1A HNF4A HNMT HNRNPUL1 HNRNPUL2 HP HSD17B7 HSP90AB3P IGF2BP1 IGSF1 ILF2 INO80D ITGA1 ITIH2 IVD IWS1 JAKMIP2 KDM6B KIF13B KLHL25 KLHL8 KMT2D KYNU
LARGE1 LBR LIN7A LPGAT1 LRP1 LRP1B LRP5 LRRC17 MAD1L1 MAFG MAOB MEGF9 MEP1A MFAP3 MLX MPDU1 MPST MRPL46 MT-CO1 MTHFD2L MTTP MYH15 MYH3 MYO15B MYO1A
MYOM2 NAALAD2 NADK2 NCOA5 NGEF NID1 NKTR NLN NOTCH2NLA NRCAM NUMA1 NUP88 OCA2 OPA3 ORM1 ORM2 OS9 OXLD1 PAH PALS2 PBLD PCCA PCED1B PCK1 PCSK1
PCSK5 PDZK1 PECAM1 PECR PELI1 PEX2 PHF23 PIF1 PLA2G12B PLAGL2 PLEKHG5 PLIN2 PLXNB1 PODXL2 POGZ PPARG PPIG PRDM10 PRDX3 PRKCSH PRODH2 PROX1 PRPF40A PTGR1 PUS10
PXMP4 PYURF QPRT QTGAL RAB8B RBIS RBM15B RBM25 RBM4 RBM5 RBMX RBMXL1 RBMXL2 RBP4 RCC1L RDH16 RFXANK RGN RHOU RNF121 RNPS1 ROBO1 RPS4Y1 RPS6KA3 SAFB
SAFB2 SARDH SARS2 SAT2 SCNN1G SEMA4G SERPINA1 SERPINA2 SERPINF1 SFXN4 SFXN5 SGK2 SGSM1 SI SLC19A2 SLC1A6 SLC22A23 SLC22A9 SLC25A18 SLC25A20 SLC2A2 SLC41A2 SLC43A1 SLC6A14 SLC71A1
SLTM SMAGP SMARCA1 SMIM20 SNTA1 SORBS2 SPHK1 SPHK2 SPINK1 SPTAN1 SPTBN1 SPTLC3 SRP9 SRRT ST6GAL1 SUGP1 SULT1A1 SULT1E1 SULT2A1 SUPT4H1 SUPT5H SUPT6H SYMPK SYS1 TAF4B
TAF5 TAF7 TERF1 TET1 TET2 TF TFDP1 THOC6 THRAP3 THSD1 TINF2 TMEM223 TMEM97 TMT1A TNKS2 TOMM40L TOPAZ1 TRA2B TRPC6 TSKU TSPAN10 TST TTBK1 TTC21A TTC28
U2AF1 U2AF2 UBTF UGDH UGT1A1 UGT1A3 UGT1A9 UGT2A3 UGT2B17 UGT2B4 UGT2B7 UPF3A USH1C VKORC1L1 WDR33 WDR35 WDR83 WIPF3 XDH YEATS4 ZBED3 ZBTB34 ZBTB40 ZC3HC1 ZMYM3
ZMYND8 ZNF268 ZNF273 ZNF395 ZNF444 ZNF532 ZNF548 ZNF564 ZNF587 ZNF618 ZNF687 ZNF740 ZNF776 ZNF791 ZSCAN21 ZSCAN29

Gene list: JHH5 LIVER TenPx04
